Organism: Homo sapiens
Source: Harmonizome dataset HMDB Metabolites of Enzymes
Set type: metabolite
Association: protein-metabolite associations by manual literature curation
Measurement: association by literature curation

Genes (34):
- APOA1 (apolipoprotein A1)
- APOA4 (apolipoprotein A4)
- APOA5 (apolipoprotein A5)
- APOB (apolipoprotein B)
- APOC3 (apolipoprotein C3)
- APOE (apolipoprotein E)
- CD36 (CD36 molecule (CD36 blood group))
- CEL (carboxyl ester lipase)
- CES1 (carboxylesterase 1)
- CETP (cholesteryl ester transfer protein)
- CPT1A (carnitine palmitoyltransferase 1A)
- CPT1B (carnitine palmitoyltransferase 1B)
- CPT2 (carnitine palmitoyltransferase 2)
- DGAT1 (diacylglycerol O-acyltransferase 1)
- DGAT2 (diacylglycerol O-acyltransferase 2)
- LIPA (lipase A, lysosomal acid type)
- LIPC (lipase C, hepatic type)
- LIPE (lipase E, hormone sensitive type)
- LIPF (lipase F, gastric type)
- LIPG (lipase G, endothelial type)
- LPL (lipoprotein lipase)
- MGLL (monoglyceride lipase)
- MOGAT1 (monoacylglycerol O-acyltransferase 1)
- MOGAT2 (monoacylglycerol O-acyltransferase 2)
- MOGAT3 (monoacylglycerol O-acyltransferase 3)
- MTTP (microsomal triglyceride transfer protein)
- P4HB (prolyl 4-hydroxylase subunit beta)
- PLB1 (phospholipase B1)
- PNLIP (pancreatic lipase)
- PNLIPRP1 (pancreatic lipase related protein 1)
- PNLIPRP2 (pancreatic lipase related protein 2 (gene/pseudogene))
- PNPLA3 (patatin like domain 3, 1-acylglycerol-3-phosphate O-acyltransferase)
- PNPLA4 (patatin like domain 4, phospholipase and triacylglycerol lipase)
- SLC27A1 (solute carrier family 27 member 1)

Gene list: TG(24:0/20:2n6/22:5(4Z,7Z,10Z,13Z,16Z))
Link: http://www.hmdb.ca/metabolites/HMDB47429
